# ZNF707 (zinc finger protein 707)

Organism: Homo sapiens
Source: ChEA3 tissue library, adipose
Content: genes co-expressed with the factor in samples of this tissue

Co-expressed genes (300):
PRKCSH, INPPL1, NDOR1, LRSAM1, TAB1, KLHL17, FZR1, EPN1, CTB-50L17.10, KRABD3, LEMD2, REEP4, SNAPC4, LMF2, STK11IP, NECTIN2, PELP1, PTOV1, ZNF282, ATP13A1, CEP131, MED24, DAPK3, NELFB, CACNB3,
DENND6B, CCAR2, RAB11FIP3, MAN1B1, USP11, TRIM28, RRBP1, LSM14B, SCNN1D, TSC2, MLLT1, DCAF15, ZDHHC1, SGTA, TRMT2A, CCDC102A, TCF3, EIF4G1, VAV2, MAPKAPK2, GTF2F1, PCGF2, HDAC10, TRIM11, CPSF1,
ZNF213, DCTN1, DBN1, PCSK4, SCYL1, RHOT2, OTUD5, PPP6R1, MEN1, SMPD4, GMEB2, SGSH, SUPT5H, ZBTB47, ARFGAP1, FBF1, ZNF446, LRP10, ZNF775, LRRC56, CCDC61, C8orf58, EVI5L, DBNL, CORO1B,
RTN2, ZBTB17, SCRIB, RANBP3, TOP1MT, BCL2L12, TMEM39B, NOC4L, ATP13A2, RHOC, ARHGAP1, ARHGEF19, SRRT, INTS11, CHERP, RABEP2, TGFB1I1, DGCR2, IFT140, ZFPM1, CNOT12, DAZAP1, RECQL5, CNTROB, HAGHL,
LRRC45, MGAT4B, SGSM3, SNX8, MUS81, SCAF1, PPIB, RUSC1, RAVER1, KEAP1, MARK4, NYAP1, MOGS, DDX54, RTKN, FHL3, TM9SF4, DNM2, PRCC, HSF2BP, TRMT1, RFX1, SUGP1, LRWD1, PLOD3,
THOC6, TTLL11, FKRP, GNB2, OSBPL5, ZNF764, MAP3K10, LZTR1, SEPTIN5, POFUT2, GMDS, MIB2, SAFB, MYH9, CAPN10, TCEA2, ENDOV, RANGAP1, GORASP2, NCOR2, CAD, SH3BP5L, KATNB1, C21orf58, CIZ1,
PLEKHA4, MTCL3, SAXO4, CHTF18, PLXNB2, PRSS53, SLC22A17, RUSF1, PLXNA3, BAIAP2L2, CNNM3, SYDE1, CLCN7, RABL6, PES1, TOR2A, NPHP4, CSNK1G2, CCDC120, MAP7D1, PYCR2, RBM10, PPIL2, PTPN23, IDUA,
UPF1, PTTG1IP, SPOUT1, HSPBP1, RHPN1, EBF4, PIAS3, STARD3, SMARCA4, APC2, PFKL, PRMT1, MAST2, TYK2, CEP164, PABPC1L, ANKS3, KCTD15, SHKBP1, GAK, RHBDD3, U2AF2, INPP5E, COASY, GALK1,
FCHSD1, C11orf68, DMPK, PROSER2, TSC22D4, ARHGAP33, TOP3B, NCAPH2, ZNF598, PGLS, APBA3, RABAC1, IFFO1, POLRMT, PIP5K1C, CTTN, ABL1, SLC75A1, SLC39A13, TSPAN17, ADM, NTHL1, ATP6V0C, SH3GL1, FLYWCH1,
UBA1, ARPC4-TTLL3, EPHA2, TEKTIP1, PDLIM7, GGT5, UBE2J2, FBRS, ATG4B, NAT9, ZSWIM4, ESS2, FUZ, TRAIP, ENTREP3, ZNF74, FAM234A, WDR24, GPSM1, PLCB3, CUEDC1, HGS, LTBP3, RTEL1-TNFRSF6B, LLGL1,
FHIP2B, SLC12A4, AXIN1, ADAMTS13, ERCC2, KHSRP, TMEM161A, DYRK1B, E4F1, LENG1, GGT7, PPP1R12C, ZDHHC8, AC002310.11, DRP2, LAMB2, SCAMP4, TMEM234, CCDC9, TMEM25, GLIS1, MAN2B2, CIC, SLC26A6, C8G,
MYBBP1A, TBKBP1, MAPK8IP3, SF3A2, KCTD5, ATAD3B, GMPPA, PHRF1, TGFB1, RNF126, INTS1, TUT1, POLD1, CCDC22, RPL28, PANK4, FCSK, FLII, MICALL2, DHX34, MEIS3, BAIAP2, SDF4, TSKS, AJM1
